Drug targets in DrugBank (Homo sapiens), target genes, then the drug

TH: 3-Iodo-Tyrosine
TH: 3-Tyrosine
TH: Metyrosine
TH, TAT, YARS2, YARS1: Tyrosine
THRB: 1-(4-HEXYLPHENYL)PROP-2-EN-1-ONE
THRB: 2-[4-(4-Hydroxy-3-Isopropyl-Phenoxy)-3,5-Dimethyl-Phenyl]-2h-[1,2,4]Triazine-3,5-Dione
THRB, THRA: Eprotirome
THRB: GC-24
THRB, THRA: KB-141
THRB, THRA: Liotrix
THRB: MB07811
THRB: Resmetirom
THRB, THRA: Thyroid, porcine
THRB, THRA: Tiratricol
THRB: VK-0214
THRB: VK-2809
THRB: [3,5-Dibromo-4-(4-Hydroxy-3-Phenethylcarbamoyl-Phenoxy)-Phenyl]-Acetic Acid
TIPARP: Atamparib
TK1: (South)-Methanocarba-Thymidine
TK1, DCK, TK2: 2'-Deoxycytidine
TK1: 2'-Deoxyuridine
TK1: 5-Bromothienyldeoxyuridine
TK1: 5-Iodo-2'-Deoxyuridine-5'-Monophosphate
TK1: 6-(Dihydroxy-Isobutyl)-Thymine
TK1: 6-Hydroxypropylthymine
TK1: 9-(4-hydroxybutyl)-N2-phenylguanine
TK1, TK2: Brivudine
TK1: Dithioerythritol
TK1: Edoxudine
TK1: Penciclovir
TK1: R-9-(2-hydroxypropyl)adenine
TK1, PLA2G1B, PLA2G7: Rilapladib
TK1, ADA: S-9-(2-hydroxypropyl)adenine
TK1, TK2: Thymidine
TK1, TK2: Thymidine 5'-triphosphate
TK1, TYMS, DTYMK: Thymidine monophosphate
TK1, DTYMK: p1-(5'-adenosyl)p5-(5'-thymidyl)pentaphosphate
TLL2: Methyl N-{[(1R)-1-({1-[(benzyloxy)carbonyl]-L-prolyl-6-ammonio-L-norleucyl}amino)-2-phenylethyl](hydroxy)phosphoryl}-L-alanyl-L-prolinate
TLR2: Lyme disease vaccine (recombinant OspA)
TLR2: Tuberculin purified protein derivative
